# Jaundice

Organism: Homo sapiens
Source: Harmonizome dataset CTD Gene-Disease Associations
Set type: disease
Association: gene-disease associations by manual literature curation
Measurement: association by literature curation

Yellow pigmentation of the skin or sclera due to bilirubin, which in turn is the result of increased bilirubin concentration in the bloodstream. (Human Phenotype Ontology, HP_0000952)

Genes (1495):
CYP3A4, CASP3, TNF, ABCB11, IL1B, IL6, CAT, NOS2, BCL2, ABCB1, IFNG, CCL2, CYP2C9, ABCC2, HMOX1, MPO, BAX, TGFB1, GSTP1, CYP1A2, VEGFA, NR1I2, RELA, MAPK1, PTGS2,
CXCL8, DDIT3, CYP1A1, UGT1A1, TP53, MAPK3, FOS, SOD2, ABCC1, CASP9, CCND1, ABCC3, CASP8, CYP2B6, NR3C1, AKT1, ICAM1, MMP2, CYP2C19, IGF1, AGT, FAS, PARP1, ALB, CDKN1A,
CYP2E1, JUN, SOD1, SERPINE1, SLC22A2, GADD45A, IL10, EGR1, IL4, PPARG, GSK3B, CFLAR, EDN1, BCL2L1, SLC22A7, GCLC, F3, STAT3, IL1A, CYP2D6, CTNNB1, CXCL1, ALDH1A1, DUSP1, GSTT1,
CYP2C8, ABCG2, APP, GPX1, ABCC4, NQO1, REN, NFKB1, CLU, EGFR, PRL, NR1I3, SLC22A1, KCNH2, MYC, LEP, RB1, CXCL2, TIMP1, MMP9, PPARA, NFKBIA, IGFBP3, HMGCR, HMGCS1,
ATF3, BDNF, CYP3A5, CXCL10, CCND3, IL2, UNG, DEPP1, ME1, VCAM1, FASLG, MAPK8, MMP13, LDLR, TAT, UGT2B17, CRP, TNFSF10, FMO1, NFE2L2, MMP3, INHBE, SLC2A3, POR, LHB,
CCN2, TAGLN, ABCB4, APOA1, HSPA5, COL1A1, S100A9, NUPR1, ABCA1, MAPK14, BIRC5, CASP7, E2F1, IGFBP1, S100A8, TEX261, NOS3, GPT, CDKN1B, CREB1, IGF1R, CCNG1, ACTA2, IL18, ANGPTL4,
TNFRSF10B, G6PD, PKLR, GSTA2, CYP1B1, F2, TFRC, NR0B2, SLCO1B1, CDK2, XIAP, PCNA, UGT1A3, ODC1, STAR, EHHADH, ARG1, TRIB3, HNF4A, CTSB, TNFRSF1A, TOB1, FASN, HSPA1A, TNFRSF11B,
CPT1A, UGT1A6, THBS1, MKI67, LSS, CCL5, POMC, GSR, HSPA8, APOB, BID, FABP1, GAMT, TEK, GH1, ASNS, FOSL2, HMGB1, KRT8, XDH, GFAP, CAMK2A, TGFB2, BAK1, DGAT1,
PDK4, SLC3A2, HSD17B4, JAK1, HSPD1, CES2, PCK1, PHYH, CYP26A1, INS, HGF, HSPB1, BNIP3, IGFBP2, CASP6, ID2, CAV1, TF, APOA4, ALDOA, CYP17A1, CYBA, PTGDS, PTGS1, CD36,
AP2M1, ABCC6, LIPC, H2AX, GDF15, CCL3, SCD, GSTM1, AIFM1, APOE, MAP2K2, EIF2S1, STAT1, SPP1, GRINA, GCLM, VIM, TXNRD1, EPHX1, FGF2, RHOB, CSNK2A1, CEBPB, FN1, PPP1R15A,
EDNRB, CEBPA, SLC22A6, PPARGC1A, FDFT1, EIF4EBP1, ERP29, MDM2, ACACB, LOX, G6PC1, OTC, BCL6B, CDK4, CCND2, PC, LPIN1, VLDLR, CALR, VCL, FSHB, SLC22A5, SLC23A2, SLC2A1, PLA2G4A,
ISYNA1, SLC27A2, SCARB1, PDLIM7, STAT5A, CPN1, GPX2, TIMP2, GAPDH, UCP2, PLAT, FOXO1, KRT18, BAD, CYP2A6, CHKA, RAC1, RGS4, COL1A2, CYP7A1, GJA1, DRD2, CITED2, GPLD1, UGT1A8,
AHR, NPPB, GPAM, ALDH2, HIF1A, BCL2L11, HPGD, AP1S1, GSS, IRS1, HERPUD1, CDKN1C, ACOX1, UBA52, OAF, F2R, NR4A1, COL3A1, PLCG1, CBS, HMGCS2, FKBP5, PLG, GEM, CA3,
SLC6A6, HTRA1, CDH1, GSTA1, CRYAB, GSTM2, BMP2K, PDGFA, XBP1, PTP4A1, ASL, ST13, GZMA, PPARD, UQCR11, CCNE1, HBEGF, SP1, ATF5, CHEK1, ACO2, CEBPD, ATF4, CYCS, SLCO2B1,
CYP3A7, ECI1, DECR1, HPN, JUNB, TNFSF11, CCNA2, THNSL2, VNN1, ETS2, CD44, CYP27A1, SERINC3, CDK5, PRKCB, PTEN, ENC1, FABP4, RRAS2, SLCO1B3, APAF1, TLR4, NEU2, BBC3, HSD3B2,
PDE4B, PPP3CA, ARNT, AKR7A3, CREM, BHLHE40, NPPA, PER1, PLIN2, GNAT1, MCL1, RHOBTB3, NRP1, LITAF, HDC, RRM2, ANGPT2, PSEN1, MYO1E, THRA, EIF2AK3, ADIPOQ, IGFALS, MAP1LC3B, ANXA4,
WEE1, INSR, ATP6AP2, AFP, ASS1, MBP, INHBA, PECAM1, ARC, NPY, GPX3, AKR1D1, RXRA, KDR, ARHGAP29, AACS, RXRG, ALAS1, ZNF207, PSMB3, SERPINA3, PAICS, SRM, FOSB, SLC22A8,
C1S, MAOA, FLOT1, CTSL, OAT, NDRG1, CYP8B1, WIPI1, HAL, SELE, BICD2, CDC25A, SOCS7, NAT2, CALCA, FABP2, TGFBI, IL1R1, PTK2B, ADH4, MTTP, GNAI2, NR1D1, CXCR4, CES1,
SOCS2, GATA3, ASAH1, ACADL, BACE1, INSIG2, GJB1, IL33, EGF, BTG2, GSTM3, NAP1L1, FMO3, PRKD3, DMAC2L, SLC22A9, PIK3R1, CX3CL1, NR2F2, RORC, C3, ATP5F1B, FST, PON1, IL5,
CD14, UGT1A7, RNASE4, GABRA1, DDIT4, PRKCE, ABCG5, UGT1A4, CA2, STMN1, IL12B, RPS6KB1, CSF2, ACSS2, GRIN3B, KLF9, DNAJC5, PYGL, PTK2, HSP90AA1, AKR1C1, CXCL12, CMBL, SLC15A1, ADM,
POU2F1, NFIC, HRAS, MYH6, CYP24A1, FADS2, SNTG2, DNASE1, SREBF1, NDRG2, DNAJC3, UGT1A10, CHUK, NCOA1, KLF4, GSN, SLC1A2, ORM1, STAT5B, SALL1, FNDC4, G0S2, PURA, TSC22D3, ENPEP,
SLC22A12, CDC6, CCNB1, HPRT1, ACSL1, PDGFRA, CRH, AP3S2, B3GALNT2, IFRD1, NOX4, KLF2, CCN1, NOS1, ACOT1, GPAT3, PGRMC1, PDPK1, COL18A1, SELL, FKBP4, MT1A, FDPS, SRPRB, SLCO2A1,
PRKACB, LOXL1, AFMID, TAC1, MAN2B2, RNF152, PRKACA, UBC, NOCT, IRF9, KPNA3, SDHC, INSIG1, SLC4A4, CSRP3, IDI1, GAL, PDIA4, HSD3B1, ABHD14B, PRLR, FXR2, CYP19A1, SLC19A1, PRKCZ,
TK1, SLC16A1, SRC, CASP12, NR4A2, FADS1, ANKRD1, RAD50, BACH1, RPS19, EFHD2, STAG2, UCP1, SGK1, SNCA, BTG3, YWHAG, GRB10, ALAD, BMP4, HPS1, ACHE, TUBA1A, HSD17B2, CAPN2,
MAPK9, WDR1, HEXA, ACOT4, FOXO3, TTR, NGF, NR2F1, PCSK9, SERPINB1, NINJ1, AR, MMP1, TJP1, LCN2, GRIA2, SPARC, DHRS4, CALM1, SESN2, SELP, NTSR1, CSTF3, GCKR, ARAF,
CAMK2B, MARCKS, ADAM17, TNFSF9, TMED2, TANK, SLC22A3, CDKN2C, PDGFB, CHDH, RCOR1, MAFF, DNAJB4, NR3C2, CYP51A1, DPP4, PLEKHF1, RGS2, CD40, MCM5, AKR1C3, NOL3, APOA2, GLUL, MYH7,
MAOB, TIMP3, SH3GL3, RAD51, TTL, ALAS2, HOMER1, NUCLEOLIN, S1PR1, PSMD4, TPI1, MGLL, TXN2, MYBL2, HSD11B2, DDC, DAPK3, ATP5F1E, ATP2A1, BAAT, GFRA2, GLS2, ARHGEF7, ELOVL2, RHOA,
EPHX2, DEXI, LYN, S100A11, ANXA3, NFX1, ECHS1, COPG1, GCSH, UGT2B7, SERPINA1, ID3, GHR, CDC25B, THRSP, VGF, PPAT, BBOX1, ABAT, PF4, PHLDA3, PHLDA2, CYBB, PLAU, YWHAE,
BIK, ACACA, DCX, PLCD4, CLIC1, FNBP1, GADD45B, TRH, FGF21, SLC6A4, TSHB, NTRK2, SLC7A11, PCTP, EIF3A, SLC10A2, SFXN1, BTG1, HMGB2, CDO1, ACAT1, DCAF8, NELFE, NAA38, SELENOP,
ABHD4, MEF2A, ST3GAL1, LPL, RAF1, ITGAM, IGF2, ANGEL2, TBX3, TGIF1, OCLN, KIFC3, CLPX, ACIN1, PCSK6, NR1H3, HRH1, ITPR1, RND3, MGST1, NT5E, MCM7, BIRC3, FGA, NAMPT,
MSMO1, SLC10A1, LPO, CDA, HAO2, SPTBN1, CYP4A11, LCAT, MYADM, REEP3, TAOK3, RERG, CHEK2, MAF, SHMT2, ACADM, HIGD1A, CCT3, DLAT, GINS1, SUCLG1, TMEM184B, HSPA1B, GOT1, CFD,
DRD1, DBI, PON2, GATA4, AGTPBP1, ECI2, SOCS5, GRB14, LSP1, CBR1, F10, ERRFI1, SOCS3, CYB5A, VWF, TKT, RAMP2, ASPA, CHAC1, RAD23B, RETSAT, PROC, FGFR1, RGS8, MACROH2A1,
NPC1L1, SURF4, NCF1, CUL4A, WBP2, MTHFSD, PRELID3B, ALG9, MAP2K1, TUBB, DGAT2, CPT2, TUBB3, DCXR, ENTPD5, PFKL, PXN, FOXQ1, F8, GNAS, PDIA3, PGD, UGCG, CTH, ABHD1,
TYK2, SATB1, GFRA1, ENPP1, PIGA, EIF4A1, ENO1, SMAD7, PFKFB3, DIO1, BMP2, NGFR, ROCK2, BLTP3B, SNAPC5, SULT2A1, AS3MT, PEX11A, SLC27A1, GORASP2, TPD52, GTF2H5, RETREG1, PLXNB2, DTX4,
SQLE, AVP, CALD1, TOP2A, MGMT, SULT1A1, IFITM1, E2F2, EGR2, PRDX2, IRF1, UGDH, AKT2, IGFBP5, LHX2, VAV2, GRB7, HAO1, PPL, PA2G4, TUBA4A, IGFBP4, MIF, GPR107, CREBBP,
APOC1, LGALS3BP, ACKR3, TRAF2, USP2, SLC23A1, TBX21, TUBA8, CLEC2D, HMGN1, JUND, SLC16A6, ACO1, LDHB, PDGFRB, COL2A1, ACE, SEC31A, SLC75A1, PPDPF, CDC42SE2, ANK1, SPPL2A, ATG4B, ADTRP,
PCYOX1, TIMM17A, SWAP70, FAT1, LMCD1, TGFBR1, SAT1, HSD11B1, NCOA2, PER2, ITGB5, SQSTM1, FOSL1, GDPD3, PPIC, CTBP2, ARL4C, CAP2, PPP1R2, TJP3, SLBP, HGD, RAI14, CDC42, TNFAIP3,
UBE2I, FOXA2, PTPRF, APCS, MAL, FER, CLCN4, ADPGK, AP3S1, PDCD4, MAP2K6, ADCY6, RPL32, UCK2, GTPBP2, PENK, GAP43, ANGPT1, FMO5, PSAP, OGDH, HTR2A, EPO, SLK, GNB2,
CSNK2B, TRAF5, FANCB, ISLR, DNAJA1, CUBN, PIK3CA, MRPL2, PIM1, PI4KB, IL13, STAT6, DUSP10, MVP, APEX1, ATP6V1B2, PAK2, SCN1B, MAG, SERPINB2, KRT17, DBH, PHB1, PTMA, DHCR24,
TGFA, TRIP6, STARD5, HEMK1, LDB2, SERPINE2, TFPI, FKBP1B, AADAT, H1-10, DUSP6, GCK, TGM2, TLR2, ARRDC3, DIPK1C, PRDX1, ILF3, PLA2G12A, CCNH, CD151, AJUBA, GSTA5, PLOD2, GPD2,
SREBF2, SCP2, B9D1, TXNDC16, TRAFD1, NRAP, MLX, AVPR1B, HDAC1, C1QBP, PFKFB1, ELOVL3, ETFDH, IKBKG, PGAM1, COX4I1, MTOR, SRXN1, ELOVL6, ADIPOR2, DBP, ANXA1, HBB, C8B, ATP5F1D,
DDX5, GULOP, BLOC1S6, MAP4, BRD4, ARHGAP45, TCF3, EYA2, SDAD1, TRIB2, PIGP, RNPS1, PTPRO, MRPL9, NRG4, UGT1A9, LEF1, HSPA4, ABCC12, MGP, NAT1, ADAM9, RPL3, SLC13A2, GLRA1,
PSMC1, HPCAL1, KLF15, MEOX2, VAT1, PRKCA, DUT, WNT5A, SDC2, HADHA, ACSL4, DNAJB9, IL1RN, SLC2A4, TTC23, LAD1, TRPM6, MANBA, SLC25A45, C2CD2, GALNS, PHKA2, CABYR, SH3BP2, L3MBTL3,
SLC1A5, HDAC4, CDC34, PRDX6, CTTN, MCM2, TCF7L2, DLC1, DPYD, CKM, RASA1, SDS, SERPINA6, AURKA, AK3, FCGR2A, CAPRIN1, HIVEP1, SOAT1, BAZ1A, VPS13B, DENND2B, MXRA7, TRAK1, PHF1,
ULK2, SLC66A2, NAPA, DCUN1D4, NDUFV3, HEYL, ITGA5, MTHFD2, NES, CAPN1, FAAH, VIPAS39, DPY19L3, CDH2, AREG, PECR, NFKBIZ, NRIP1, RPA2, LBP, SLC46A1, E2F8, HSPB6, DSC2, AGER,
DNAJB1, GRIK1, DHRS3, GAB2, CPSF6, PCBD1, SOX13, IKBKB, PRKAR2B, MKNK2, ACAA1, DLG1, POLG, MAP4K4, ACADS, GPT2, CRIP1, PTMS, CARS1, CDK7, RPL23, MMP14, NRG1, BGLAP, ACAT2,
EIF5, MVD, GBP2, CYP11A1, CDCA7, PLA1A, SLC5A3, EIF1, AKR1C2, ACSL6, SST, CCNF, SESN1, FCGR2B, MAP1A, REST, MTFR1, RSPRY1, ACBD7, MAGED1, GYPC, RRM1, NCOR1, ACTG1, NRP2,
INHA, CAV2, CSAD, PIK3R3, BCAR3, LIPG, CCNL1, TPM1, LEPR, GAST, CCR5, ASGR2, NR1H4, PPP1R15B, PPP2R5A, PI4K2B, PCBP1, PRPSAP1, PXMP4, RALGPS2, TMEM98, LAMB1, AZIN1, GLDC, MRAS,
CHAF1B, RBPMS, ACTB, FBXO32, DES, KIF2C, DHFR, SLC2A2, THRB, S100A10, LMNB1, NME1, NTS, ENDOG, SHMT1, GRPEL1, NME2, SPON1, MRO, CHORDC1, CHID1, GEMIN8, KCNK15, ASB7, CNNM4,
TMIE, PPIH, PMAIP1, TMBIM1, ATOSA, HSPB3, TK2, SUV39H1, PRKAG2, RAD17, ANAPC5, GADD45G, PLLP, KLF6, DEPTOR, APOBEC1, CD83, PRNP, LAMC1, GBE1, XRCC1, PLA2G2A, KLF5, SOX9, BLVRA,
PPP2R5C, PABPC4, KCND3, SLC27A3, SPON2, RHPN2, GABRA2, TIFA, SYT12, GOT2, CTSD, LGALS3, CDK6, CD55, ACAA2, TAFA5, ATF6, ABCC5, CST7, TTLL11, MYL10, SH3GL1, TDO2, TXNL1, ACOX2,
CROT, SSTR2, CAMK4, RAB31, CASP2, PRTN3, MR1, ABCG1, GPNMB, GRIK5, SERPINC1, TXN, EIF4G3, PLPP3, MED13L, PHLDB1, HSPA2, DUSP5, GIPC1, CFI, YWHAB, RYR2, SORT1, SMC2, FMO2,
DKK1, THBD, CKS2, GSTT2, IL1R2, PTGIS, STK10, CSPG4, REV1, EPN2, ABCD2, CLN8, WNT5B, RASGRF1, MYO1D, RBM5, LZTFL1, SOX17, RPS14, FOXN3, FAIM, PRKCD, CP, ENTPD3, YOD1,
CLDN1, GSTO1, GRN, SLC30A1, IDH1, AGTR1, HADH, UQCRB, GRIK2, GMDS, AGPAT2, WDR26, TCF7, STK38, NCF4, PLD1, EEF2KMT, TMEM161B, ITGB1, HTR1A, SNAP25, ECH1, HTR2C, CSF1, MET,
GSTA4, SCNN1A, UCHL1, CD38, MSH2, GABBR1, ETHE1, SSX2IP, TMED9, TRADD, EEF1G, GUCY1B1, SERPINF2, FBLN1, ISG20, NDUFS5, TMEM97, TFF3, ADD1, CPS1, ADCY9, BMPER, KIF3A, RARA, DHX16,
MYBBP1A, ARHGAP26, GALNT3, COL15A1, VAMP1, SERPINA10, GTF2I, HAT1, ZBTB7A, AGAP3, TMEM108, SS18L2, ADCK5, FASTKD5, DCN, SLC7A5, ADRB1, TBXA2R, TFDP1, HADHB, ACTG2, RET, PTGES, CXCL9, FABP3,
OPA1, MRPS18B, CPM, PIK3C2A, DCTPP1, FARSB, LGR5, TUBB4B, SCG5, CISD1, PTER, LTBP4, LY6D, ANXA5, PAM, MCAM, STC1, NUCB2, HNF1A, HTR3A, SERPING1, FDX2, ALKBH7, EPN3, GLB1L,
LYPD6, NAALAD2, MEGF9, APOOL, DNAJC6, ATOH8, PTCH1, PSMB4, PLTP, SMOX, EFNB2, UBE2T, BDKRB1, RSRC2, CAMK2G, MPZL1, PRDM2, KDM5B, CHRNE, KDELR2, SF3B1, CYP7B1, KEAP1, COMT, LCK,
SFTPB, SLC39A8, PSMC5, TMSB10, POSTN, ADD3, CDKN3, CCNI2, SLX1A, ZFAND6, SARAF, SLC22A11, SLC25A33, ENTPD1, STBD1, CDC14B, KLF13, GAS2, SELENOM, DACT2, HSF1, ACLY, TGFB3, CFH, HTATIP2,
IL23A, PLK3, SLC6A8, DNMT1, ABHD17A, ACVR1B, MAPRE2, MFSD11, FBXL3, HSPB9, DHRS7B, H3C8, PLEKHM1, TASOR, GPR137C, LCMT1, TMCO1, DLK2, PLK2, TXNIP

Link: http://ctdbase.org/detail.go?type=disease&acc=MESH:D007565
